Disease: alexithymia
Species: Mus musculus
Database: Alliance of Genome Resources disease annotations
Description: An agnosia that is a deficiency in understanding, processing, or describing emotions.
Identifier: DOID:0060131
Parent terms: is a agnosia
Evidence codes: IEA electronic annotation

Associated genes (2):
- Ankk1 (ankyrin repeat and kinase domain containing 1): implicated via orthology, IEA based on ANKK1 (Hsa)
- Slc6a4 (solute carrier family 6 (neurotransmitter transporter, serotonin), member 4): implicated via orthology, IEA based on SLC6A4 (Hsa)
